Organism: Caenorhabditis elegans
Source: WormBase anatomy annotations

Genes expressed here (4):
- lin-12 (lin-12/Notch intracellular domain): WBPaper00064269
- nlp-26 (Neuropeptide-Like Protein): WBPaper00059670
- lin-39 (Homeobox protein lin-39): WBPaper00029329
- lag-1 (Suppressor of hairless protein homolog): WBPaper00060145

Further genes annotated to more specific terms (63):
- acds-10 (Acyl-CoA dehydrogenase family member 11)
- alg-1 (Protein argonaute-1)
- alx-1 (Apoptosis-linked gene 2-interacting protein X 1)
- apr-1 (Adenomatous polyposis coli protein;Adenomatous polyposis coli protein-related protein 1)
- atg-4.1 (Cysteine protease atg-4.1)
- bar-1 (Beta-catenin/armadillo-related protein 1)
- ceh-20 (Homeobox protein ceh-20)
- chw-1 (CHp/Wrch Rho-like protein homolog)
- cki-1 (Cyclin-dependent kinase inhibitor 1)
- cki-2 (Cyclin-dependent kinase inhibitor domain-containing protein)
- dab-1 (PID domain-containing protein)
- daf-12 (Nuclear hormone receptor HR3;Nuclear hormone receptor family member daf-12)
- ddb-1 (DNA damage-binding protein 1)
- dpl-1 (Transcription factor dpl-1)
- dpy-22 (Mediator of RNA polymerase II transcription subunit 12)
- ect-2 (Protein ECT2)
- egl-18 (Putative transcription factor egl-18)
- eor-1 (C2H2-type domain-containing protein;Zinc finger protein)
- eor-2 (EOR-2)
- eps-8 (SAM domain-containing protein;SH3 domain-containing protein)
- evl-20 (ADP-ribosylation factor-like protein 2)
- gon-14 (HAT C-terminal dimerization domain-containing protein)
- lag-2 (Protein lag-2)
- let-23 (Receptor tyrosine-protein kinase let-23;receptor protein-tyrosine kinase)
- let-418 (Protein let-418)
- let-502 (Rho-associated protein kinase let-502)
- let-60 (Ras protein let-60)
- let-765 (Protein strawberry notch homolog)
- lin-13 (Zinc finger protein lin-13)
- lin-14 (Protein lin-14)
- lin-17 (Frizzled-4)
- lin-25 (Protein lin-25)
- lin-31 (Protein lin-31)
- lin-35 (Retinoblastoma-like protein homolog lin-35)
- lin-36 (Protein lin-36)
- lin-53 (putative histone-binding protein lin-53)
- lip-1 (Dual specificity protein phosphatase lip-1)
- mab-5 (Homeobox protein mab-5)
- mir-84 (ncRNA)
- nhr-25 (Nuclear hormone receptor family member nhr-25)
- osm-11 (Notch ligand osm-11)
- plx-1 (Sema domain-containing protein)
- pry-1 (Axin-like protein pry-1)
- puf-8 (PUM-HD domain-containing protein)
- ref-2 (Zinc finger transcription factor ref-2)
- sel-1 (S5 DRBM domain-containing protein)
- sel-2 (Putative neurobeachin homolog)
- sel-8 (Protein lag-3)
- sem-4 (Spalt-like protein sem-4)
- sem-5 (Sex muscle abnormal protein 5)
- set-1 (Histone-lysine N-methyltransferase set-1;SET domain-containing protein)
- set-16 (PHD-type domain-containing protein)
- set-2 (Histone-lysine N-methyltransferase set-2)
- smo-1 (Small ubiquitin-related modifier)
- smp-1 (Sema domain-containing protein;Semaphorin-1A)
- sop-3 (Mediator complex subunit 1;Mediator of RNA polymerase II transcription subunit 1.1)
- sur-2 (Mediator of RNA polymerase II transcription subunit 23)
- sur-5 (Acetoacetyl-CoA synthetase)
- trr-1 (Transcription-associated protein 1)
- unc-62 (Homeobox protein unc-62)
- vav-1 (Protein vav;Protein vav-1)
- vrk-1 (Serine/threonine-protein kinase VRK1)
- wdr-5.1 (WD repeat-containing protein wdr-5.1)

Structure: P8.p
descendent cell of P8, posterior
Identifier: WBbt:0006896
Parent terms: is a post-embryonic cell
Child terms with annotated genes: P8.p male (4); P8.p hermaphrodite (64)
